# TNFRSF19

Organism: Homo sapiens
Source: Enrichr library BioPlex 2017
Set type: proteins that physically interact with the named protein or belong to its complex
Resource: http://bioplex.hms.harvard.edu/

Genes (37):
AMY1C, CALML3, CALML5, CRNN, CST1, CST2, CST4, FLG, HASPIN, JPH1, KLK10, LGR4, LOC100507290, MAP7D1, METAP2, NEDD4, NEDD4L, NOP56, PHLDB3, PIP4K2C, PKP2, PLD1, PLD2, PLEKHG4, PPL,
SMR3B, THAP12, TMEM259, TPCN1, TYK2, WWP1, ZDHHC17, ZKSCAN1, ZNF100, ZNF101, ZNF444, ZNF696
